Organism: Homo sapiens
Source: Gene Ontology annotations
Aspect: biological process
Evidence codes: IEA electronic annotation; TAS traceable author statement

Genes annotated directly (4):
- SLC7A4 (solute carrier family 7 member 4): involved in, IEA
- SLC7A9 (solute carrier family 7 member 9): involved in, IEA
- SLC3A1 (solute carrier family 3 member 1): involved in, IEA
- SLC7A7 (solute carrier family 7 member 7): involved in, TAS PMID:9829974

Complexes and other annotated entities (1):
- B(0,+)AT1-rBAT heteromeric amino acid transporter complex: involved in, IEA

Further genes annotated to more specific terms (16):
- SLC7A6 (solute carrier family 7 member 6)
- SLC15A4 (solute carrier family 15 member 4)
- SLC7A3 (solute carrier family 7 member 3)
- SLC38A9 (solute carrier family 38 member 9)
- CLN3 (CLN3 lysosomal/endosomal transmembrane protein, battenin)
- SLC7A2 (solute carrier family 7 member 2)
- SLC66A1 (solute carrier family 66 member 1)
- SLC25A2 (solute carrier family 25 member 2)
- SLC66A1LP (solute carrier family 66 member 1 like, pseudogene)
- TMEM44 (transmembrane protein 44)
- SLC38A4 (solute carrier family 38 member 4)
- SLC47A1 (solute carrier family 47 member 1)
- SLC25A15 (solute carrier family 25 member 15)
- SLC22A2 (solute carrier family 22 member 2)
- SLC7A1 (solute carrier family 7 member 1)
- SLC25A29 (solute carrier family 25 member 29)

GO term: basic amino acid transmembrane transport
The directed movement of basic amino acids from one side of a membrane to the other.
Identifier: GO:1990822
Parent terms: is a amino acid transmembrane transport; is a basic amino acid transport
Child terms with annotated genes: basic amino acid transmembrane export from vacuole (3); L-histidine transmembrane export from vacuole (1); L-arginine transmembrane transport (17)
